# PAM complex, Tim23 associated import motor

Organism: Drosophila melanogaster
Source: Gene Ontology annotations
Aspect: cellular component
Evidence codes: IBA biological aspect of ancestor; ISS sequence or structural similarity

Protein complex located on the matrix side of the mitochondrial inner membrane and associated with the TIM23 mitochondrial import inner membrane translocase complex (GO:0005744); ATPase motor activity to drive import of proteins into the mitochondrial matrix.

Genes annotated directly (3):
- CG11779 (uncharacterized protein): part of, ISS; IBA
- CG7394 (uncharacterized protein): part of, ISS; IBA
- Hsc70-5 (Heat shock protein 70 cognate 5): part of, ISS

Genes annotated directly: part of, IBA (4):
blp CG1409 CG32727 Roe1

Identifier: GO:0001405
Synonyms: mitochondrial import motor; PAM complex; pre-sequence translocase-associated import motor; presequence translocase-associated import motor
Parent terms: is a inner mitochondrial membrane protein complex; part of TIM23 mitochondrial import inner membrane translocase complex; part of mitochondrial matrix
